Way 100135
Homo sapiens, DSigDB

Evidence: PubChem bioassay activity

Targets (1):
- HTR1A (5-hydroxytryptamine receptor 1A)
